genital tubercle (part 2 of 3)
Mus musculus, Alliance of Genome Resources curated wild-type expression

The genital tubercle (GT) is a medial swelling seen at the level of the hind limb buds, adjacent to the cloaca and posterior/caudal to the urogenital sinus (UGS). At TS:19 the genital tubercle can be subdivided into a dorsal genital swelling and two ventrolateral genital swellings, which have merged into a single genital tubercle. At TS:19, is comprised of urethral plate epithelium and surface ectoderm of genital tubercle. The urethral plate epithelium and surface ectoderm together are known as the cloacal membrane. Derives from the TS:17-TS:18 genital swelling. From TS:20, the genital tubercle becomes genital tubercle of male/female.

Identifier: EMAPA:17382
Parent terms: part of reproductive system
Child terms with annotated genes: urogenital membrane (4); genital tubercle of male (311); genital tubercle of female (139); urethral fold (20); phallic urethra (132); urethral plate epithelium (85); genital swelling of genital tubercle (6); preputial swelling (85); surface ectoderm of genital tubercle (5); genital tubercle mesenchyme (107); genital tubercle epithelium (30); prepuce (40); distal genital tubercle (42); glans of genital tubercle (160); proximal genital tubercle (29)
Aspect: anatomical structure

Genes expressed here, continued:
- Camk2g: (TS22, RNA in situ) PMID:14681479
- Smarca4: (TS22, RNA in situ) PMID:14681479
- Zfp180: (TS19, RNA in situ) PMID:20059953
- Calb1 (calbindin 1): (TS22, RNA in situ) PMID:14681479; (TS22, RNA in situ) PMID:17953485
- Gpam (glycerol-3-phosphate acyltransferase, mitochondrial): (TS22, RNA in situ) PMID:14681479
- Ror1 (receptor tyrosine kinase-like orphan receptor 1): (TS22, RNA in situ) PMID:14681479
- Aff3: (TS22, RNA in situ) PMID:14681479
- Ogt: (TS22, RNA in situ) PMID:14681479
- Smpd1: (TS22, RNA in situ) PMID:14681479
- Aurkaip1: (TS22, RNA in situ) PMID:14681479
- Itpk1: (TS22, RNA in situ) PMID:14681479
- Crls1 (cardiolipin synthase 1): (TS22, RNA in situ) PMID:14681479
- Ifit2: (TS22, RNA in situ) PMID:14681479
- Rpp25: (TS22, RNA in situ) PMID:14681479
- Ldb3 (LIM domain binding 3): (TS22, RNA in situ) PMID:14681479
- Hnrnpdl: (TS22, RNA in situ) PMID:14681479
- Wfikkn2: (TS20, RNA in situ) PMID:22937083
- Bmi1: (TS22, RNA in situ) PMID:14681479
- Pisd: (TS22, RNA in situ) PMID:14681479
- Ryk: (TS22, RNA in situ) PMID:14681479
- Acly: (TS22, RNA in situ) PMID:14681479
- Usp16: (TS22, RNA in situ) PMID:14681479
- Gsn: (TS22, RNA in situ) PMID:14681479
- Mageh1: (TS22, RNA in situ) PMID:14681479
- Pcdh17: (TS22, RNA in situ) PMID:14681479
- Pde9a: (TS22, RNA in situ) PMID:14681479
- Mtpn: (TS22, RNA in situ) PMID:14681479
- Plcb3: (TS22, RNA in situ) PMID:14681479
- Gne: (TS22, RNA in situ) PMID:14681479
- Rnf128: (TS22, RNA in situ) PMID:14681479
- Ldha: (TS22, RNA in situ) PMID:14681479
- L1cam: (TS22, RNA in situ) PMID:14681479
- Marcksl1: (TS22, RNA in situ) PMID:14681479
- Tbx5: (TS20, RNA in situ) PMID:8853987; (TS19, RNA in situ) PMID:8853987
- Cd81 (CD81 antigen): (TS22, RNA in situ) PMID:14681479
- Hcrt: (TS22, RNA in situ) PMID:14681479
- Mdh2: (TS22, RNA in situ) PMID:14681479
- Gabrb2: (TS22, RNA in situ) PMID:14681479; (TS22, RNA in situ) PMID:17953485
- Pou3f2: (TS22, RNA in situ) PMID:14681479
- Abcc4: (TS22, RNA in situ) PMID:14681479
- Thrsp: (TS22, RNA in situ) PMID:14681479
- Cdkn1c: (TS22, RNA in situ) PMID:14681479
- Pgrmc1 (progesterone receptor membrane component 1): (TS22, RNA in situ) PMID:14681479
- Axin2: (TS21, RT-PCR) PMID:24479159
- Fgf2: (TS22, RNA in situ) PMID:14681479
- Nr2f1: (TS22, RT-PCR) PMID:15944189; (TS20, RNA in situ) PMID:15944189; 1 more
- Acsl3: (TS22, RNA in situ) PMID:14681479
- Tle1: (TS22, RNA in situ) PMID:14681479
- Aebp1: (TS22, RNA in situ) PMID:14681479
- Uqcrh: (TS22, RNA in situ) PMID:14681479
- Acot3: (TS22, RNA in situ) PMID:14681479
- Dpf2 (double PHD fingers 2): (TS22, RNA in situ) PMID:14681479
- Dlx6os1: (TS21, RNA in situ) PMID:20510229
- Ldhb: (TS22, RNA in situ) PMID:14681479
- Mki67: (TS22, RNA in situ) PMID:14681479
- Coxfa4l2: (TS22, RNA in situ) PMID:14681479
- Smc1a (structural maintenance of chromosomes 1A): (TS22, RNA in situ) PMID:14681479
- Chaf1b: (TS22, RNA in situ) PMID:14681479
- Pex14: (TS22, RNA in situ) PMID:14681479
- Lsamp: (TS22, RNA in situ) PMID:14681479
- Calb2: (TS22, RNA in situ) PMID:17953485; (TS22, RNA in situ) PMID:14681479
- Ak2: (TS22, RNA in situ) PMID:14681479
- Pcx: (TS22, RNA in situ) PMID:14681479
- Sufu (SUFU negative regulator of hedgehog signaling): (TS21, RNA in situ) PMID:11557033
- Trip13: (TS22, RNA in situ) PMID:14681479
- Bmpr1a: (TS20, RNA in situ) PMID:12783783; (TS22, RNA in situ) PMID:14681479
- Asb2: (TS19, RNA in situ) PMID:20059953
- Gapdh: (TS22, RNA in situ) PMID:14681479
- Neurod6: (TS22, RNA in situ) PMID:17953485; (TS22, RNA in situ) PMID:14681479
- Smc2 (structural maintenance of chromosomes 2): (TS22, RNA in situ) PMID:14681479
- Impdh2: (TS22, RNA in situ) PMID:14681479
- Aprt: (TS22, RNA in situ) PMID:14681479
- Inmt: (TS22, RNA in situ) PMID:14681479
- Tex19.1: (TS20, RNA in situ) PMID:18096721
- E4f1: (TS22, RNA in situ) PMID:14681479
- Atp5f1b: (TS22, RNA in situ) PMID:14681479
- Gbx2: (TS21, RNA in situ) PMID:8601031
- Gpx3: (TS22, RNA in situ) PMID:14681479
- Pnp: (TS22, RNA in situ) PMID:14681479
- Snd1: (TS21, RNA in situ) PMID:26633036
- Ebf1: (TS22, RNA in situ) PMID:14681479
- Parva: (TS22, RNA in situ) PMID:14681479
- Brwd1 (bromodomain and WD repeat domain containing 1): (TS22, RNA in situ) PMID:14681479; (TS20, immunohistochemistry) PMID:12889071
- Sema3a: (TS22, RNA in situ) PMID:14681479
- Alyref: (TS19, RNA in situ) PMID:24146773; (TS19, RNA in situ) PMID:20059953
- Clu: (TS22, RNA in situ) PMID:14681479
- Gpi1 (glucose-6-phosphate isomerase 1): (TS22, RNA in situ) PMID:14681479
- Bdh2: (TS22, RNA in situ) PMID:14681479
- Ndufs2: (TS22, RNA in situ) PMID:14681479
- S100a1: (TS21, RNA in situ) PMID:41155247
- Gas1: (TS22, RNA in situ) PMID:14681479
- Ifit1: (TS22, RNA in situ) PMID:14681479
- Xpo1: (TS22, RNA in situ) PMID:14681479
- S1pr2: (TS20, RNA in situ) PMID:18924241
- Ntm: (TS22, RNA in situ) PMID:14681479
- Nkx2-1: (TS22, RNA in situ) PMID:14681479
- Lrp5: (TS22, RNA in situ) PMID:17953485; (TS22, RNA in situ) PMID:14681479; 3 more
- Leat1: (TS23, RT-PCR) PMID:31830612; (TS24, RT-PCR) PMID:31830612; 5 more
- Dlx2: (TS22, RNA in situ) PMID:14681479
- Chd2: (TS22, RNA in situ) PMID:14681479
- Dpysl4: (TS22, RNA in situ) PMID:14681479
- Nipbl: (TS22, RNA in situ) PMID:14681479
- Apobec3: (TS22, RNA in situ) PMID:14681479
- Mboat1: (TS22, RNA in situ) PMID:14681479
- Odc1: (TS22, RNA in situ) PMID:14681479
- Pld3: (TS22, RNA in situ) PMID:14681479
- Pimreg: (TS21, RNA in situ) PMID:19383357
- Depdc1b: (TS19, RNA in situ) PMID:20059953
- Hnrnpab: (TS19, RNA in situ) PMID:24146773; (TS19, RNA in situ) PMID:20059953
- Map2k6: (TS22, RNA in situ) PMID:14681479
- Setd5: (TS22, RNA in situ) PMID:14681479
- Sst: (TS22, RNA in situ) PMID:14681479; (TS22, RNA in situ) PMID:17953485
- Tbr1: (TS22, RNA in situ) PMID:14681479
- Sdhc: (TS22, RNA in situ) PMID:14681479
- Hprt1: (TS22, RNA in situ) PMID:14681479
- Urod: (TS22, RNA in situ) PMID:14681479
- Gsta4: (TS22, RNA in situ) PMID:14681479
- Ganab: (TS22, RNA in situ) PMID:14681479
- Etv6: (TS22, RNA in situ) PMID:14681479
- Sgf29: (TS19, RNA in situ) PMID:20059953
- Gdf10: (TS22, RT-PCR) PMID:15944189; (TS21, RT-PCR) PMID:15944189; 2 more
- Ca8: (TS22, RNA in situ) PMID:14681479
- Elf2: (TS22, RNA in situ) PMID:14681479
- Mtap: (TS22, RNA in situ) PMID:14681479
- Tmod3: (TS22, RNA in situ) PMID:14681479
- Dgat2: (TS22, RNA in situ) PMID:14681479
- Mtr: (TS22, RNA in situ) PMID:14681479
- Rfx1: (TS19, RNA in situ) PMID:20059953
- Hibadh: (TS19, RNA in situ) PMID:15509224
- Tbk1: (TS22, RNA in situ) PMID:14681479
- Fhl1: (TS22, RNA in situ) PMID:14681479
- St6gal1: (TS22, RNA in situ) PMID:14681479
- Gpr101: (TS22, RNA in situ) PMID:14681479
- Sik1: (TS22, RNA in situ) PMID:14681479
- Mnt: (TS19, RNA in situ) PMID:20059953
- Col6a1 (collagen, type VI, alpha 1): (TS27, immunohistochemistry) PMID:8853993; (TS22, RNA in situ) PMID:14681479
- Nkx2-2: (TS19, RNA in situ) PMID:20059953
- Asns (asparagine synthetase): (TS22, RNA in situ) PMID:14681479
- Sv2a: (TS22, RNA in situ) PMID:14681479
- Pbx1: (TS19, RNA in situ) PMID:20059953
- Cda: (TS22, RNA in situ) PMID:14681479
- Sv2c: (TS22, RNA in situ) PMID:14681479
- Nuf2: (TS22, RNA in situ) PMID:14681479
- Atp5mc3: (TS22, RNA in situ) PMID:14681479
- Foxi1: (TS22, RNA in situ) PMID:14681479
- Ube4b: (TS22, RNA in situ) PMID:14681479
- Sbk1: (TS22, RNA in situ) PMID:14681479
- Gucy1b1: (TS22, RNA in situ) PMID:14681479
- S100b: (TS22, RNA in situ) PMID:14681479
- Khdrbs1 (KH domain containing, RNA binding, signal transduction associated 1): (TS19, RNA in situ) PMID:24146773; (TS19, RNA in situ) PMID:20059953
- Rara: (TS20, RNA in situ) PMID:1966045; (TS22, RNA in situ) PMID:14681479
- Pcyox1: (TS22, RNA in situ) PMID:14681479
- Id3: (TS19, RNA in situ) PMID:20059953; (TS19, RNA in situ) PMID:24146773; 1 more
- Akr1b1: (TS22, RNA in situ) PMID:14681479
- Hgd: (TS22, RNA in situ) PMID:14681479
- Vldlr: (TS22, RNA in situ) PMID:14681479
- Jmjd1c: (TS19, RNA in situ) PMID:20059953
- Wnt4: (TS22, RNA in situ) PMID:14681479; (TS20, RT-PCR) PMID:18635608; 2 more
- Cdk2: (TS22, RNA in situ) PMID:14681479
- Maz: (TS24, RNA in situ) PMID:29432158; (TS22, RNA in situ) PMID:14681479
- Cyp39a1: (TS22, RNA in situ) PMID:14681479
- Zfp521: (TS19, RNA in situ) PMID:20059953
- Per2: (TS22, RNA in situ) PMID:14681479
- Hdc: (TS22, RNA in situ) PMID:14681479
- Pold1: (TS22, RNA in situ) PMID:14681479
- Pdk3: (TS22, RNA in situ) PMID:14681479
- Hoxa11 (homeobox A11): (TS21, RT-PCR) PMID:15944189; (TS22, RT-PCR) PMID:15944189; 2 more
- Islr2: (TS22, RNA in situ) PMID:14681479
- Pcgf1: (TS19, RNA in situ) PMID:11287196
- Pnpo: (TS22, RNA in situ) PMID:14681479
- Avp: (TS22, RNA in situ) PMID:17953485; (TS22, RNA in situ) PMID:14681479
- Cars1: (TS22, RNA in situ) PMID:14681479
- Gucy1a1: (TS22, RNA in situ) PMID:14681479
- Rfx5: (TS19, RNA in situ) PMID:20059953
- Acaa1a: (TS22, RNA in situ) PMID:14681479
- Elovl6: (TS22, RNA in situ) PMID:14681479
- Elovl5: (TS22, RNA in situ) PMID:14681479
- Pank1: (TS22, RNA in situ) PMID:14681479
- Shh: (TS21, RNA in situ) PMID:11684660; (TS21, RNA in situ) PMID:12074550; 7 more
- Chrnb2: (TS22, RNA in situ) PMID:14681479
- Adh4: (TS22, RNA in situ) PMID:14681479
- Hoxd10: (TS19, RNA in situ) PMID:20059953; (TS19, RNA in situ) PMID:24146773; 1 more
- Foxd3: (TS22, RNA in situ) PMID:14681479
- Pde3a: (TS22, RNA in situ) PMID:14681479
- Zfp358: (TS22, RNA in situ) PMID:14681479
- Rpe: (TS22, RNA in situ) PMID:14681479
- Zfp503: (TS22, RNA in situ) PMID:14681479
- Tmem26: (TS19, RNA in situ) PMID:21980401; (TS21, RNA in situ) PMID:21980401
- Hsd17b12: (TS22, RNA in situ) PMID:14681479
- Tfdp1: (TS20, RNA in situ) PMID:9000141
- Tenm2: (TS22, RNA in situ) PMID:17953485; (TS22, RNA in situ) PMID:14681479
- Mccc1: (TS22, RNA in situ) PMID:14681479
- Rxfp1: (TS23, knock-in reporter) PMID:15256493
- Sncaip: (TS19, RNA in situ) PMID:20059953
- Csrp1: (TS22, RNA in situ) PMID:14681479
- Map3k7cl: (TS22, RNA in situ) PMID:14681479
- Epcam: (TS22, RNA in situ) PMID:14681479
- Slc19a1: (TS22, RNA in situ) PMID:14681479
- Grhl2: (TS22, RNA in situ) PMID:14681479
- Ywhag: (TS22, RNA in situ) PMID:14681479
- Prmt2 (protein arginine N-methyltransferase 2): (TS22, RNA in situ) PMID:14681479
- Alx3: (TS22, RNA in situ) PMID:9676189; (TS22, RNA in situ) PMID:14681479; 3 more
- Rnf149 (ring finger protein 149): (TS22, RNA in situ) PMID:14681479
- Aldoc: (TS22, RNA in situ) PMID:14681479
- Lpar2: (TS19, RNA in situ) PMID:18924241
- Bcat2: (TS22, RNA in situ) PMID:14681479
- Cux2: (TS20, RNA in situ) PMID:12971989; (TS21, RNA in situ) PMID:12971989; 1 more
- Ndrg2: (TS22, RNA in situ) PMID:14681479
- Kif5a: (TS22, RNA in situ) PMID:14681479
- Adcy7: (TS22, RNA in situ) PMID:14681479
- Nr1d2: (TS22, RNA in situ) PMID:14681479
- Hspb8: (TS22, RNA in situ) PMID:14681479
- Hoxa13: (TS20, knock-in reporter) PMID:12783783; (TS19, knock-in reporter) PMID:12783783; 4 more
- Foxa2: (TS22, RNA in situ) PMID:14681479
- Pax7: (TS22, RNA in situ) PMID:14681479; (TS22, RNA in situ) PMID:17953485
- Pitx2: (TS22, RNA in situ) PMID:14681479
- Pcdh9: (TS22, RNA in situ) PMID:14681479
- Fzd4: (TS22, RNA in situ) PMID:14681479; (TS20, RT-PCR) PMID:18635608; 1 more
- Dusp9: (TS22, RNA in situ) PMID:14681479
- Frat2: (TS22, RNA in situ) PMID:14681479
- Maff: (TS19, RNA in situ) PMID:20059953
- Ahnak: (TS20, RNA in situ) PMID:11284963
- Dach2: (TS22, RNA in situ) PMID:11287190
- Neurog1: (TS22, RNA in situ) PMID:17953485
- Prdx2: (TS22, RNA in situ) PMID:14681479
- Rbm38: (TS19, RNA in situ) PMID:20059953
- Idh2 (isocitrate dehydrogenase 2 (NADP+), mitochondrial): (TS22, RNA in situ) PMID:14681479
- Twf1 (twinfilin actin binding protein 1): (TS22, RNA in situ) PMID:14681479
- Nr2f6: (TS22, RNA in situ) PMID:14681479
- Med1: (TS21, RNA in situ) PMID:9325263
- Esr1: (TS22, RNA in situ) PMID:14681479; (TS20, RNA in situ) PMID:10330493; 1 more
- Mars1: (TS22, RNA in situ) PMID:14681479
- Chrm4: (TS22, RNA in situ) PMID:14681479
- Efna3: (TS22, RNA in situ) PMID:14681479
- Top2a: (TS22, RNA in situ) PMID:14681479
- Aadac: (TS22, RNA in situ) PMID:14681479
- Grhl3: (TS22, RNA in situ) PMID:14681479
- Ddx5: (TS22, RNA in situ) PMID:14681479
- Efnb3: (TS22, RNA in situ) PMID:17953485; (TS22, RNA in situ) PMID:14681479
- Sgk3: (TS22, RNA in situ) PMID:14681479
- Mafg: (TS22, RNA in situ) PMID:14681479
- Plce1: (TS20, RNA in situ) PMID:12752375
- Kifc1: (TS22, RNA in situ) PMID:14681479
- Nsd2: (TS21, RNA in situ) PMID:9618163
- Phc1: (TS22, RNA in situ) PMID:14681479
- Lpar1: (TS20, RNA in situ) PMID:18924241
- Fzd7 (frizzled class receptor 7): (TS19, RT-PCR) PMID:18635608; (TS22, RNA in situ) PMID:14681479; 2 more
- Id2: (TS20, RNA in situ) PMID:7637581; (TS19, RNA in situ) PMID:20059953
- Hmox2: (TS22, RNA in situ) PMID:14681479
- Wnt9b: (TS19, RNA in situ) PMID:24852367; (TS20, RNA in situ) PMID:18635608; 3 more
- Calm1: (TS22, RNA in situ) PMID:14681479
- Klf13 (Kruppel-like transcription factor 13): (TS22, RNA in situ) PMID:14681479
- Stk26: (TS22, RNA in situ) PMID:14681479
- Mtcl3: (TS22, RNA in situ) PMID:14681479
- Map3k5: (TS22, RNA in situ) PMID:14681479
- Prdx6b: (TS22, RNA in situ) PMID:14681479
- Adcy9: (TS22, RNA in situ) PMID:14681479
- Arnt2: (TS21, RNA in situ) PMID:12502753; (TS19, RNA in situ) PMID:12502753
- Plxna3: (TS22, RNA in situ) PMID:14681479
- Pofut2 (protein O-fucosyltransferase 2): (TS22, RNA in situ) PMID:14681479
- Rars1: (TS22, RNA in situ) PMID:14681479
- Syne2: (TS22, RNA in situ) PMID:14681479
- Aff4: (TS22, RNA in situ) PMID:14681479
- Abcf2: (TS22, RNA in situ) PMID:14681479
- Cry2: (TS22, RNA in situ) PMID:14681479
- Syt2: (TS22, RNA in situ) PMID:14681479
- Gpx1: (TS22, RNA in situ) PMID:14681479
- Inpp4b: (TS22, RNA in situ) PMID:14681479
- Atp8a1 (ATPase phospholipid transporting 8A1): (TS22, RNA in situ) PMID:14681479
- Stil: (TS22, RNA in situ) PMID:14681479
- Fgf13: (TS22, RNA in situ) PMID:14681479
- Taf1d: (TS22, RNA in situ) PMID:14681479
- 9530018H14Rik: (TS21, RNA in situ) PMID:31838787; (TS21, RNA in situ) PMID:26633036
- Sox4: (TS22, RNA in situ) PMID:14681479
- Nfia: (TS22, RNA in situ) PMID:14681479
- Slc3a1: (TS22, RNA in situ) PMID:14681479
- Itsn1: (TS22, RNA in situ) PMID:14681479
- Tars1: (TS22, RNA in situ) PMID:14681479
- Vars1: (TS22, RNA in situ) PMID:14681479
- Srgap3: (TS22, RNA in situ) PMID:14681479
- Tacr1: (TS22, RNA in situ) PMID:14681479
- Npr2: (TS22, RNA in situ) PMID:14681479
- Slc10a3: (TS22, RNA in situ) PMID:14681479
- Nt5e: (TS22, RNA in situ) PMID:14681479
- Acox1: (TS22, RNA in situ) PMID:14681479
- Fyn (Fyn proto-oncogene, Src family tyrosine kinase): (TS22, RNA in situ) PMID:14681479
- Zfp9: (TS19, RNA in situ) PMID:20059953
- Cdh8: (TS22, RNA in situ) PMID:14681479; (TS22, RNA in situ) PMID:17953485
- Sult2b1: (TS22, RNA in situ) PMID:14681479
- Hagh: (TS22, RNA in situ) PMID:14681479
- Sdha: (TS22, RNA in situ) PMID:14681479
- Aass: (TS22, RNA in situ) PMID:14681479
- Ache: (TS22, RNA in situ) PMID:14681479
- Cmas: (TS22, RNA in situ) PMID:14681479
- Fth1: (TS22, RNA in situ) PMID:14681479
- Gpc6: (TS21, RNA in situ) PMID:10480909
- Sapcd2: (TS20, RNA in situ) PMID:15567712
- Sptlc3: (TS22, RNA in situ) PMID:14681479
- Mup1: (TS21, RNA in situ) PMID:20510229
- Fgfr2: (TS23, RNA in situ) PMID:15843416; (TS24, RNA in situ) PMID:15843416; 4 more
- Memo1 (mediator of cell motility 1): (TS22, RNA in situ) PMID:14681479
- Slc13a1: (TS22, RNA in situ) PMID:14681479
- Snai1: (TS22, RNA in situ) PMID:14681479; (TS19, RNA in situ) PMID:20059953
- Nog: (TS19, RNA in situ) PMID:12783783; (TS20, RNA in situ) PMID:12783783
- Nars1: (TS22, RNA in situ) PMID:14681479
- Llgl1: (TS22, RNA in situ) PMID:14681479
- Spdef: (TS22, RNA in situ) PMID:14681479
- Prdm1: (TS21, immunohistochemistry) PMID:12204275; (TS19, RNA in situ) PMID:20059953; 1 more
- Neurog3: (TS22, RNA in situ) PMID:14681479
- Dkk1: (TS21, RNA in situ) PMID:24479159; (TS19, RNA in situ) PMID:24479159; 4 more
- Cdh15 (cadherin 15): (TS22, RNA in situ) PMID:14681479
- Dhrs3: (TS22, RNA in situ) PMID:14681479
- Nfe2l2: (TS22, RNA in situ) PMID:14681479
- Btg3: (TS22, RNA in situ) PMID:14681479
- Rrm2: (TS22, RNA in situ) PMID:14681479
- Chst2: (TS22, RNA in situ) PMID:14681479
- Glrb: (TS22, RNA in situ) PMID:14681479
- Nr2f2: (TS22, RNA in situ) PMID:14681479; (TS20, RNA in situ) PMID:7708064
- Ttc3 (tetratricopeptide repeat domain 3): (TS22, RNA in situ) PMID:14681479
- Ncf1 (neutrophil cytosolic factor 1): (TS22, RNA in situ) PMID:14681479
- Reln: (TS22, RNA in situ) PMID:14681479
- Gata1: (TS22, RNA in situ) PMID:14681479
- Cavin2: (TS19, RNA in situ) PMID:20059953
- Gstt1: (TS22, RNA in situ) PMID:14681479
- Rdh10: (TS20, RNA in situ) PMID:17849458
- Mthfd1: (TS22, RNA in situ) PMID:14681479
- Drd1: (TS22, RNA in situ) PMID:14681479
- Six1: (TS19, RNA in situ) PMID:23390542; (TS19, RNA in situ) PMID:20059953; 4 more
- Zbtb20: (TS22, RNA in situ) PMID:14681479; (TS22, RNA in situ) PMID:17953485
- Ca3: (TS22, RNA in situ) PMID:14681479
- Msto1: (TS22, RNA in situ) PMID:14681479
- Foxd1: (TS22, RNA in situ) PMID:14681479
- Slc27a3: (TS22, RNA in situ) PMID:14681479
- Cpd: (TS22, RNA in situ) PMID:14681479
- Zfp871: (TS19, RNA in situ) PMID:20059953
- Psmc3: (TS22, RNA in situ) PMID:14681479
- Calm2: (TS22, RNA in situ) PMID:14681479
- Bach1: (TS22, RNA in situ) PMID:14681479
- Dab1: (TS22, RNA in situ) PMID:14681479
- Arnt: (TS21, RNA in situ) PMID:12502753
- Pura: (TS22, RNA in situ) PMID:14681479
- Pdxk: (TS22, RNA in situ) PMID:14681479
- Wnt9a: (TS22, RNA in situ) PMID:14681479
- Pde4dip: (TS22, RNA in situ) PMID:14681479
- Atp2b3: (TS22, RNA in situ) PMID:14681479
- Loricrin: (TS21, RNA in situ) PMID:41155247
- Ahcy: (TS22, RNA in situ) PMID:14681479
- Gyg1: (TS22, RNA in situ) PMID:14681479
- Sptlc2: (TS22, RNA in situ) PMID:14681479
- Dmrtc2: (TS19, RNA in situ) PMID:20059953; (TS19, RNA in situ) PMID:24146773
- Pbk: (TS22, RNA in situ) PMID:14681479
- Aldh1a3 (aldehyde dehydrogenase family 1, subfamily A3): (TS22, RNA in situ) PMID:14681479
- Sorl1: (TS20, RNA in situ) PMID:9510025; (TS21, RNA in situ) PMID:9510025; 1 more
- Mdh1: (TS22, RNA in situ) PMID:14681479
- Aldh1a1: (TS22, RNA in situ) PMID:14681479
- Dtx1: (TS22, RNA in situ) PMID:14681479; (TS22, RNA in situ) PMID:17953485
- Ptprd: (TS22, RNA in situ) PMID:14681479
- Wnt3: (TS20, RNA in situ) PMID:18635608; (TS22, RNA in situ) PMID:24852367; 5 more
- Ifngr2: (TS22, RNA in situ) PMID:14681479
- Pde4b: (TS22, RNA in situ) PMID:14681479
- Gan: (TS22, RNA in situ) PMID:14681479
- Ahr: (TS21, RNA in situ) PMID:9545558
- Clock: (TS22, RNA in situ) PMID:14681479
- Asl: (TS22, RNA in situ) PMID:14681479
- Atp6v0a1: (TS22, RNA in situ) PMID:14681479
- Id1: (TS20, RNA in situ) PMID:7637581; (TS20, RNA in situ) PMID:1361374
- Enc1: (TS22, RNA in situ) PMID:14681479
- Pnliprp1: (TS22, RNA in situ) PMID:14681479
- Bmp2: (TS22, RNA in situ) PMID:12074550; (TS21, RNA in situ) PMID:12074550; 1 more
- Cenpf: (TS22, RNA in situ) PMID:14681479
- Map3k14: (TS22, RNA in situ) PMID:14681479
- Chst11: (TS22, RNA in situ) PMID:14681479
- Fgfr3: (TS22, RNA in situ) PMID:14681479
- Polr1a: (TS19, RNA in situ) PMID:20059953
- Atp5pf: (TS22, RNA in situ) PMID:14681479
- Gli1: (TS22, RNA in situ) PMID:8150204; (TS21, RNA in situ) PMID:11684660; 2 more
- Pax6: (TS22, RNA in situ) PMID:17953485
- Tecpr1: (TS22, RNA in situ) PMID:17953485
- Meis2: (TS22, RNA in situ) PMID:14681479
- Cryzl1: (TS22, RNA in situ) PMID:14681479
- Cux1: (TS22, RNA in situ) PMID:14681479
- Hars1: (TS22, RNA in situ) PMID:14681479
- Zfp24 (zinc finger protein 24): (TS21, RNA in situ) PMID:18096443
- Scd2: (TS22, RNA in situ) PMID:14681479
- Impa1: (TS22, RNA in situ) PMID:14681479
- Pparg: (TS22, RNA in situ) PMID:14681479
- Kitl: (TS22, RNA in situ) PMID:14681479
- Lrp6 (low density lipoprotein receptor-related protein 6): (TS20, RT-PCR) PMID:18635608; (TS19, RT-PCR) PMID:18635608; 2 more
- Foxf2: (TS19, RNA in situ) PMID:20059953; (TS22, RNA in situ) PMID:14681479; 1 more
- Atm: (TS22, RNA in situ) PMID:14681479
- Btf3l4: (TS22, RNA in situ) PMID:14681479
- Eva1c: (TS22, RNA in situ) PMID:14681479
- Gabrb1: (TS22, RNA in situ) PMID:17953485; (TS22, RNA in situ) PMID:14681479
- Etfdh: (TS22, RNA in situ) PMID:14681479
- Ca12: (TS22, RNA in situ) PMID:14681479
- Vdac2: (TS22, RNA in situ) PMID:14681479
- Cd38: (TS22, RNA in situ) PMID:14681479
- Atp6v1g1: (TS22, RNA in situ) PMID:14681479
- Adsl: (TS22, RNA in situ) PMID:14681479
- Fzd6: (TS20, RT-PCR) PMID:18635608; (TS19, RT-PCR) PMID:18635608; 2 more
- Pmm1: (TS22, RNA in situ) PMID:14681479
- Lap3: (TS22, RNA in situ) PMID:14681479
- Calcb: (TS22, RNA in situ) PMID:14681479
- Ca2: (TS22, RNA in situ) PMID:14681479
- Gnpnat1: (TS22, RNA in situ) PMID:14681479
- Eya2: (TS19, RNA in situ) PMID:9006082; (TS20, RNA in situ) PMID:9006082
- Sox9: (TS19, RNA in situ) PMID:20059953; (TS19, RNA in situ) PMID:24146773; 3 more
- Adarb2: (TS22, RNA in situ) PMID:14681479
- Rbp1: (TS20, RNA in situ) PMID:1966045
- Gata2: (TS22, RNA in situ) PMID:14681479; (TS19, RNA in situ) PMID:20059953; 1 more
- Vars2: (TS22, RNA in situ) PMID:14681479
- Cdk14: (TS22, RNA in situ) PMID:14681479
- Pde4a: (TS22, RNA in situ) PMID:14681479
- Hoxd4: (TS20, RNA in situ) PMID:1685889
- Cdk5r1: (TS22, RNA in situ) PMID:14681479
- Tnni3: (TS22, RNA in situ) PMID:14681479
- Wnt3a: (TS22, RT-PCR) PMID:18635608; (TS20, RT-PCR) PMID:18635608
- Npr1: (TS22, RNA in situ) PMID:14681479
- Foxf1: (TS20, knock-in reporter) PMID:12711542
- Ubr4: (TS22, RNA in situ) PMID:14681479
- Dip2a: (TS22, RNA in situ) PMID:14681479
- Fgfr4: (TS22, RNA in situ) PMID:14681479
- Tbx2: (TS20, RNA in situ) PMID:8853987
- Igfbpl1: (TS22, RNA in situ) PMID:14681479; (TS22, RNA in situ) PMID:17953485
- Kpna4: (TS22, RNA in situ) PMID:14681479
- Syt6: (TS22, RNA in situ) PMID:17953485; (TS22, RNA in situ) PMID:14681479
- Melk: (TS22, RNA in situ) PMID:14681479
- Pcdha: (TS22, RNA in situ) PMID:14681479; (TS22, RNA in situ) PMID:15944189; 1 more
- Cdh10: (TS22, RNA in situ) PMID:14681479
- Pcbp3: (TS22, RNA in situ) PMID:14681479
- Kif11: (TS22, RNA in situ) PMID:14681479
- Pnck: (TS22, RNA in situ) PMID:14681479; (TS22, RNA in situ) PMID:17953485
- Efna5: (TS21, immunohistochemistry) PMID:17304517; (TS22, RNA in situ) PMID:14681479
- Hoxd1: (TS19, RNA in situ) PMID:11731253
- Ap2b1 (adaptor-related protein complex 2, beta 1 subunit): (TS22, RNA in situ) PMID:14681479
- Cox6c: (TS22, RNA in situ) PMID:14681479
- Twf2: (TS22, RNA in situ) PMID:14681479
- Ext1: (TS22, RNA in situ) PMID:14681479
- Cyp4f13: (TS22, RNA in situ) PMID:14681479
- Rpn1: (TS22, RNA in situ) PMID:14681479
- Cdk9: (TS19, RNA in situ) PMID:20059953
- Zfp423: (TS19, RNA in situ) PMID:20059953; (TS22, RNA in situ) PMID:14681479; 1 more
- Abracl: (TS22, RNA in situ) PMID:14681479
- Hotair: (TS20, RNA in situ) PMID:27977683
- Uncx (UNC homeobox): (TS22, RNA in situ) PMID:14681479
- Suclg2: (TS22, RNA in situ) PMID:14681479
- Dnajc16: (TS22, RNA in situ) PMID:14681479
- Nme2: (TS22, RNA in situ) PMID:14681479
- Smad3: (TS19, RNA in situ) PMID:20059953
- Nampt: (TS22, RNA in situ) PMID:14681479
- Pdk1: (TS22, RNA in situ) PMID:14681479
- Hsf3: (TS19, RNA in situ) PMID:20059953
- Aldh3b2: (TS22, RNA in situ) PMID:14681479
- Hdac1: (TS21, RNA in situ) PMID:20979029
- Hoxc11 (homeobox C11): (TS22, RNA in situ) PMID:9510030; (TS20, RNA in situ) PMID:9510030; 2 more
- Syt11: (TS22, RNA in situ) PMID:14681479
- Kars1: (TS22, RNA in situ) PMID:14681479
- Pcp4: (TS22, RNA in situ) PMID:14681479
- Cnih1: (TS22, RNA in situ) PMID:14681479
- Plcd1: (TS22, RNA in situ) PMID:14681479
- S100a10: (TS21, RNA in situ) PMID:41155247; (TS22, RNA in situ) PMID:14681479
- Slc27a1: (TS22, RNA in situ) PMID:14681479
- Ftcd: (TS22, RNA in situ) PMID:14681479
- Chrna4: (TS22, RNA in situ) PMID:14681479; (TS22, RNA in situ) PMID:17953485
- Mcm6: (TS19, RNA in situ) PMID:20059953
- E2f4: (TS22, RNA in situ) PMID:14681479; (TS19, RNA in situ) PMID:20059953
- Prc1 (protein regulator of cytokinesis 1): (TS22, RNA in situ) PMID:14681479
- Hs3st3a1: (TS22, RNA in situ) PMID:14681479
- Erg: (TS22, RNA in situ) PMID:14681479; (TS25, RNA in situ) PMID:10704859; 2 more
- Gins1: (TS22, RNA in situ) PMID:14681479
- Fgf10: (TS21, RNA in situ) PMID:12074550; (TS22, RNA in situ) PMID:14681479; 1 more
- Hoxc10: (TS21, knock-in reporter) PMID:19623272; (TS22, RNA in situ) PMID:9510030; 1 more
